# Mature cardiomyocytes, Heart

Organism: Mus musculus
Source: singleCellBase
Tissue: Heart

Markers, PMID 32013057 (37):
Pcdh7, Alpk2, Corin, Pde4d, Kcnj3, Trdn, Sorbs1, Tnnt2, Enah, Pde4dip, Magi2, Ryr2, Fhl2, Ldb3, Fhod3, Itgb6, Jph2, Myom1, Myl2, Fgf13, Esrrg, Mypn, Sorbs2, Rbfox1, Tnni3,
Mlip, Grb14, Myocd, Nexn, Ppargc1a, Cdh2, Pip5k1b, Cpeb3, Rcan2, Pde4b, Ckmt2, Grm1

Papers: Single-Nucleus Sequencing of an Entire Mammalian Heart: Cell Type Composition and Velocity
